Organism: Homo sapiens
Source: Probes & Drugs

Targets (10):
- ADRA1A (adrenoceptor alpha 1A): agonist; biochemical pActivity 5.2; cellular pActivity 7.68
- ADRA1B (adrenoceptor alpha 1B): agonist, partial agonist; biochemical pActivity 4.0
- ADRA1D (adrenoceptor alpha 1D): binding agent, agonist; biochemical pActivity 4.9
- ADRA2A (adrenoceptor alpha 2A): biochemical pActivity 4.59
- ADRA2B (adrenoceptor alpha 2B): biochemical pActivity 5.44
- ADRA2C (adrenoceptor alpha 2C): biochemical pActivity 5.44
- BLM (BLM RecQ like helicase): biochemical pActivity 6.7
- KMT2A (lysine methyltransferase 2A): biochemical pActivity 4.5
- MAPK1 (mitogen-activated protein kinase 1): biochemical pActivity 4.45
- MEN1 (menin 1): biochemical pActivity 4.5

Compound: METHOXAMINE
